Organism: Mus musculus
Source: miEAA, GO Annotations indirect mature

microRNAs (9):
- mmu-miR-3473d
- mmu-miR-3097-3p
- mmu-miR-122-5p
- mmu-miR-717
- mmu-miR-5046
- mmu-miR-370-3p
- mmu-miR-674-5p
- mmu-miR-509-5p
- mmu-miR-3082-5p

microRNA set: epoxygenase P450 pathway (GO:0019373)
